Gene set: 17823248-Table2
Species: Homo sapiens
Database: Harmonizome dataset GeneSigDB Published Gene Signatures
Study: PMID:17823248
Link: http://genesigdb.org/genesigdb/signaturedetail.jsp?signatureId=17823248-Table2
Set type: PubMedID
Association: gene-PubMedID associations by PubMedID of publication reporting gene signature
Measurement: association by data aggregation

Genes (46):
ANXA6, ATP2A1, ATP2A2, ATP2A3, ATP2B2, CACNA1A, CACNA1B, CACNA1C, CACNA1E, CACNA1G, CACNA1S, CACNA2D1, CACNA2D3, CACNB2, CACNG2, CALB1, CALB2, CALM1, CALM2, CALM3, CALML4, CALML5, CALR, ITPR1, ITPR2,
NUCB1, NUCB2, RCVRN, RYR1, RYR2, RYR3, S100A1, S100A10, S100A11, S100A13, S100A3, S100A4, S100A6, S100A8, S100A9, S100PBP, TRPC1, TRPC4, TRPC5, TRPC6, TRPV2
